# condensed chromosome outer kinetochore

Organism: Homo sapiens
Source: miEAA, miRPathDB GO Cellular component mature

microRNAs (2):
hsa-miR-193b-3p, hsa-miR-22-3p
